GO term: DNA cytosine deamination
Species: Mus musculus
Database: Gene Ontology annotations
Description: The removal of an amino group from a cytosine residue in DNA, forming a uracil residue.
Identifier: GO:0070383
Parent terms: is a DNA deamination
Aspect: biological process
Evidence codes: IBA biological aspect of ancestor; IEA electronic annotation; ISO sequence orthology

Genes annotated directly (4):
- Cdadc1 (cytidine and dCMP deaminase domain containing 1): involved in, IEA; ISO
- Apobec1 (apolipoprotein B mRNA editing enzyme, catalytic polypeptide 1): involved in, ISO
- Aicda (activation-induced cytidine deaminase): involved in, IBA
- Apobec3 (apolipoprotein B mRNA editing enzyme, catalytic polypeptide 3): involved in, IBA
